Organism: Mus musculus (genes given as human orthologs)
Source: Harmonizome dataset Allen Brain Atlas Adult Mouse Brain Tissue Gene Expression Profiles
Set type: tissue
Association: gene-tissue associations by differential expression of gene across tissues
Measurement: gene expression by in situ hybridization

High expression (1338):
TRAPPC12, PIM3, LRP1, MSRB3, ST3GAL5, RP9, NHERF4, CCDC159, TRRAP, PCMTD2, RC3H1, SPPL3, TRIM63, IRS2, SLITRK1, SUMO2, NSMCE2, HIGD2A, POFUT4, CELA2A, PLD5, GNAQ, ETF1, CABCOCO1, NGRN,
CNPPD1, MADD, CCDC182, CA5B, UBTD2, MAFF, SAFB2, PPP1R12A, TTC38, SORT1, PPAT, ZC3HAV1, NT5C3A, GNL3, EDN2, EGR2, ARHGAP1, R3HDM2, ZNF627, PPP1R14D, OAF, MTPN, FXYD4, FGA, TANC2,
POFUT3, HDGFL3, HAUS7, SMPDL3B, OSBPL10, FAM228A, PSD3, SF3B1, SACK1F, SATB2, SGSM1, SMARCA2, PRR16, YBX3, STON2, NOP53, NLRP2, TMEM45B, EGR1, SLC4A10, CCNT1, ZKSCAN3, HES5, SOX17, TCAF1,
MGAT3, ADRB1, IL10RB, PTGS2, NOB1, STK25, ZNF281, CHUK, SYN1, NCKAP1, APBB3, NME8, KPNA6, AK1, RANBP9, TAB3, ZDHHC16, RALY, SLC28A1, PRSS38, UBXN1, RTF1, CCDC12, HTATIP2, KIF2C,
UPK2, SF3B2, SMARCE1, ARFRP1, PIK3C2G, H2BC17, FAM114A2, EID1, LRRC2, KIF24, CSTF1, ICA1L, TTC7A, MERTK, DEPDC1B, POLR3G, PER3, GATAD2A, DMTN, CTDSPL2, ARFGEF3, EMILIN1, NMD3, KIFBP, TNRC18,
CENPB, HACD2, TES, MMP1, OTUD6B, EID2, SERBP1, DNAJC28, DNM1L, DCLK1, SUSD4, SHOC2, PIK3R1, PTPRN2, UBE2M, OLFM1, ANKRD12, ATP2B1, ZBTB7A, CAMP, TTLL11, CEP43, FANCB, SLC10A1, NUP160,
PIP4K2C, BCLAF1, TRA2A, PROCR, FGF5, MRGPRX3, CD163, TMEM119, MATR3, MAF1, ZNF76, LITAF, RAB5A, CD7, PSMC3IP, SIL1, UNC13A, ACSS1, KCNN4, LMF1, CDC42SE1, ICAM2, DUSP6, DDRGK1, TMEM82,
RGMB, CAMK2A, OSER1, CNOT3, CPEB2, ACAP1, USP51, PITX1, P3H4, IL17D, TRAPPC6A, NEIL3, SYT13, SCAMP2, PRKCE, HSPA2, HYKK, PIK3R6, MIB1, ADGRL1, GADD45B, PPP2CB, MBD3, ZBTB16, KLHL11,
RPP25, CASP8, USP43, CPLX3, TNFRSF13B, NUP58, PLP2, AP2S1, PRR3, SMIM24, GPR34, SUPT4H1, DLG4, MEI4, HAGH, MRPL51, BAK1, AGXT, HERC4, ICA1, SERTAD1, RTL1, SPECC1L, AMOTL2, DYDC1,
TAF2, CLU, HIPK3, PTPN23, CHMP4C, SLC39A8, TMEM81, PAH, BRINP3, ARMCX3, HIRIP3, ATG4C, GIMAP6, NAIF1, DNM2, HSF1, COL9A2, DTNB, TOGARAM1, CSTPP1, UQCRQ, OPA1, LAS1L, GLMN, TRIM54,
MYNN, SLC27A5, TOE1, SEC31A, BHLHE23, TTC9, NCAPH, MYOCD, FIBIN, BRINP1, ASGR2, SGSM2, IFRD1, PLCG1, CHMP7, FXYD7, C3orf70, SACK1C, SOX18, PRAG1, NR4A1, JCAD, LRG1, NR1I2, UBAC1,
ADPGK, CITED2, ZNF22, C11orf52, ARHGAP32, SRARP, SUGT1, GLCCI1, HYAL4, C17orf75, MAP9, NCKAP1L, HNRNPD, PAPOLG, PER1, CFAP90, GHRL, HEBP1, LZIC, BCL7A, CARD11, PYCR2, DSG1, PKMYT1, CASP3,
TNFRSF19, SIM2, DIAPH1, KDM7A, SNAP29, TNFRSF17, TTYH1, SLC17A5, RABIF, PHF21B, NUDT5, STX5, FAM76A, VPS13A, COPG1, NET1, INTU, CDH12, FADD, EVC2, GFM2, SCEL, CNKSR2, KRTAP15-1, CFAP206,
OTUB2, RARS2, COQ10B, MNT, THY1, BCOR, GRINA, PQBP1, S100A14, APBA2, IK, DEPDC1, UBE2I, CERS5, HCFC2, KMT2E, CACNG3, LAMC1, RSL24D1, ITGBL1, CRNKL1, RAPGEF5, KIAA0753, SEMA6B, KCNH3,
TMEM222, NADK, MRPS34, OR1B1, PKNOX2, ANKRD34A, DUSP14, DUOXA2, SH2D4A, TMEM60, CDK5, IGHMBP2, PCDHA12, DNAJA3, SPACA3, ELMOD2, TNKS2, NIPA2, MAGI2, ELK4, BHLHE40, CA4, JSRP1, ZC3H18, C12orf57,
DTD2, DCPS, HOXA7, TMEM217, METTL25B, ARL13B, CLEC18B, CDADC1, CCN1, PGBDF, UBL7, STEEP1, DUSP18, TNFRSF11A, RHBDL2, LTK, MTERF1, SYT8, TEX264, ATOH8, OR51T1, CA5A, NEUROG1, KRT79, CAPN15,
PCCA, FBXO41, NOC4L, LSR, TMC2, MLIP, SDHAF2, PHTF1, SCMH1, OR4E2, HMGCR, POPDC2, TBPL2, KLHL9, RPS6KB2, RAPGEFL1, RUBCN, SFXN3, GTPBP2, IDI1, HPCA, ATP12A, CDKN2AIP, ARPP21, EDC4,
SOX15, ZC3H10, LGALS4, MGAT2, EDEM2, ARPC5L, ERH, MRAS, TFDP1, PCDHGA12, DENND5B, RAMP1, AKAP8L, AGPAT1, STRN4, BDNF, GYPC, MED22, NOP2, FRMD6, MARCHF6, ZDHHC8, IRF2BP1, ZNF839, RPS14,
SYNJ2, ELP6, WDR82, ARFGEF1, EFL1, DHPS, DUSP7, TRAM1L1, CNTF, TNFRSF13C, CHTF8, HNRNPLL, RNF169, PBK, SLC2A3, ZBTB45, RBM28, GALE, SCYL3, KIF16B, ADCY7, BMPR1B, RASA1, CNBD2, MAB21L4,
MAGI3, RFX2, SCAMP4, RSAD2, UNC13C, AOAH, PPFIA3, SPATS2L, DCLRE1A, FMN2, GUCY1A1, ARNT2, CERCAM, MTMR3, TTYH3, PPP3R1, STARD8, DMRT2, DNAJB8, TGM4, MYH3, GPN1, MYO1E, EGR3, GGA1,
IFT38, RILPL2, B9D2, LMTK2, DIO2, MAT2B, NCOA5, CTTNBP2NL, PDZRN3, PGS1, PRSS58, KCNQ5, MRPL16, EIF1AD, SLC12A5, WDR83, PRELID2, SESN2, FANCC, SRRT, ANKRD42, MRPL24, IQCF5, DACT2, ANXA11,
TAF12, EPPIN-WFDC6, SENP6, INVS, KLHDC3, KIF21B, ZNF334, ARFIP1, RAB11FIP2, LIPG, CSN3, AP3M1, CELF2, GBP4, CLPP, POLR2C, TAFA2, NMI, C2CD4A, APBA3, RTBDN, MEIOC, PDE4DIP, FHOD3, DVL2,
HMGCLL1, MEGF9, HPS6, GNB1L, MYO6, SCHIP1, NAP1L3, STK40, ZNF365, CAMKK1, SLC16A11, GIPC2, ING2, WNT10A, PAQR3, CUX2, LGALSL, RNF213, ST6GALNAC2, LOC102723903, EIF4E, GATAD2B, GCK, RALGDS, ZBTB1,
POU3F2, IGFBP6, PRRC2B, FYB1, TRIM32, MRTFB, OGA, TTBK1, GIMAP1-GIMAP5, UGT1A6, FMR1, NECAP1, OSBPL3, RPL13A, MTA2, ZBTB18, CDC27, SMYD5, YEATS4, RTN4, EPB41L2, EPM2A, RPA3, SLC9A9, CCN3,
UPK3BL1, ATPAF2, PHYHIP, FOSB, EGLN1, SYNJ1, ATP2B2, RBM46, USP13, ASAP1, CYP39A1, DPP3, LARP6, CIC, TUFT1, PAMR1, LRRC4C, GRIN2B, H2BC18, IFT20, CPNE5, NWD2, SIAH2, PLB1, TRIB1,
MTERF2, GLT8D2, MAPK4, PAK6, CD70, PHLDA2, ATP1B1, ZNF771, SLC26A9, KCNMB3, SLC25A46, LAMTOR3, GGT7, SCP2D1, CENPI, CCDC80, KLK7, CLPS, NDUFAF3, IFITM5, HAUS2, APOH, PLEKHO2, EIF3C, THAP7,
PPP4R3B, USP19, CYP46A1, RAD54L2, TSN, SLC25A16, USP37, NME6, FHIT, AKT3, ENAM, PDXP, RSF1, CELSR1, TNPO2, ELOVL2, CDKN1A, FANCD2, CALR, RUVBL2, PDP1, MMRN2, TAGLN2, ZNF280D, VPS8,
HERC6, TCEAL7, CLVS1, C3AR1, MCM5, CRY2, MST1R, QTRT2, SSTR5, KLHDC9, EID2B, NECTIN3, RGL2, NSD2, SH3TC1, FKBP1A, ZNF106, DCTN6, MISP, AKR1C4, PCK1, SF3B3, FOXS1, TG, BLTP3B,
ZNF445, CYFIP2, DHH, CDKL3, SSRP1, F11R, RPE65, KCNE3, TRIM39, DCTPP1, ACSM3, FAM131A, POLR3D, ZSCAN5B, ACTA1, TET2, MTBP, ZNF91, HECW2, TXLNB, SENP7, CSNK1G1, S100A1, MICU1, MSR1,
EXOSC10, ZNF704, CCND2, FHIP1A, EPOP, B4GALNT2, ISG20, TCEAL6, SNRPA1, RDM1, PWWP2A, FGF9, LRP4, MFAP4, RPL15, PPIL4, CCBE1, OLFML3, CAMK2B, IRX6, SEC11A, NFIX, ELP1, SEH1L, LAMP5,
IFITM3, STAP1, KIF1C, TSNAX, DEF6, FAM78A, KLF15, VOPP1, LEMD3, SERF2, SLC16A7, GCA, HEMK1, KAT2A, RGS4, RNF144A, MAPKBP1, PAK5, CFAP107, LSM6, TEX10, PABPC1, ETV2, PLD3, ABRAXAS1,
KY, SRP68, ADGRD1, NFKB2, TSC1, CD47, MLLT1, C1R, PCDHB15, COA8, CDK10, TRIM44, PARP12, NOL9, RBM48, GNAT2, GPAT3, CNOT8, DECR2, OR2AG1, DNAJB5, SMYD1, PNMT, L3MBTL4, DFFB,
NEURL1, TMEM8B, GDF6, CDC42EP3, PCDHGC5, FAT4, NSUN3, PPP2R5E, PSMD4, SLX9, TIMMDC1, POP1, SHANK3, TRAPPC3, TRAM1, UGT2A3, DHRS7B, LYG1, MB, DOCK3, TFE3, DOT1L, SRPK3, POLR2E, LNPK,
PLK2, NPTX2, NAA15, RAB17, PNLIP, ICE2, PAPLN, FZD9, KIF27, DCTN5, MRPL36, TBC1D30, LYRM1, FBN1, ARC, ZNF322, ASF1A, HKDC1, RPTOR, KMT2C, TSKS, SLC66A1, ARL4D, CORO1A, NQO2,
RICTOR, ITGB3BP, COBLL1, BRSK2, SRRM4, ASRGL1, KCTD16, ADAP1, SMTNL1, SETDB1, DTL, GPR15, MTG2, CDKL1, TRIM47, RNFT1, PPP1R10, HOXC12, PCBD2, AK2, TNFRSF10A, ATG9A, LINGO2, ADCK5, RBKS,
UBE2W, RHBDL3, MAP1LC3A, PLA2G4B, PLCL2, SYT1, ASAP2, AP4S1, GATB, ZNF780B, CRYBB1, MRPL18, BCAR3, PIK3C3, SYN2, TRIM28, CTC1, CSTA, CHURC1, ULK1, HNF1B, FBXL14, WDFY1, TMEM132D, ARHGAP15,
ABL1, TRIM37, FXYD5, RAMAC, TBR1, POLI, MANSC4, S100A4, CAPN10, ITPA, CERS1, EMC2, DIO1, TMEM178A, PGM2L1, PSMB8, ARFIP2, DYNC2I1, CWC25, NUP98, NOL6, SYT16, MRGPRX1, RNF8, NFKBID,
CNOT11, ABCE1, LRRK1, FABP6, FKBP7, EMID1, KDM5C, FAM13C, TCAP, PPME1, PUM1, HTRA3, CPXM2, PHPT1, UBALD1, PIK3CG, CLEC4F, MPV17L, EPHA4, MAMDC2, SMAD2, IRF5, MTO1, RHOC, OR56A4,
ZNF335, TDRD9, GATA6, OCSTAMP, RPS6KA3, H2AC25, STX3, SEC14L1, ATF7IP2, NECTIN1, CAD, POLR3H, PTGFR, LAMC2, VGLL3, LAT2, BAZ1A, STK11, MLLT11, PHACTR3, RMI1, LTB, KLF9, ARID5B, MMP13,
JPT1, ZFAND3, HEATR5A, BTBD6, WDR62, ZWINT, CHRNE, CHP2, OR6B1, POLE, SEZ6L, H2AC4, SLC25A51, KCNH7, FGD1, DAPK2, SELENOK, CNNM1, MTFR1L, ACTN1, NBEA, PGK2, EXD2, ATXN7L3, ECT2,
ADIPOR1, GMEB2, FCGR2A, ZMIZ2, COX20, CHRM4, ZNF775, PLEKHA4, LMTK3, CCDC9, VAPA, SLIT3, GALNT7, SNRNP200, NUP214, DCAF13, MYRIP, SPATA2, CLP1, CYP11A1, STXBP6, ZNF143, CCDC169, BBIP1, RSPH14,
RAB32, GKN2, SNTG1, ESM1, TTC13, TENT4A, ANKS1B, CAMK2G, CBR3, RIOX1, XRCC4, ZNF426, PCSK5, PIGN, FBXL9P, BCL2L14, TBC1D16, SLC39A10, VPS37D, DBN1, DIDO1, CTNND1, ABCF1, BORCS6, JRKL,
ULK3, CD38, MFGE8, NFX1, TAS2R46, AFG2A, CEBPE, KCNT2, EGLN3, ZBED3, KRT1, XRCC1, CUEDC1, OTX1, CYP4F12, BTBD8, FPGT, BZW2, LPP, PILRA, SSPN, TNFRSF14, KRT80, COQ9, HMGCL,
CCDC22, CD40, PSMA1, SMARCA4, KLHL10, PLGRKT, CGGBP1, PRDM4, PIEZO2, ANKRD40, COXFA4L3, PPM1L, MITD1, SMIM1, S1PR4, UNC50, MAPK8IP3, SQOR, CAMK2D, HHIPL2, FREM2, GP6, FCN1, VSX1, UQCC4,
TAF4, PPM1H, MSH3, ZW10, ABHD2, AIMP1, TRIM29, ZFYVE27, ELP2, C15orf40, TMEM17, PRDX4, CBLB, TET3, BEST1, AIRIM, TNFRSF18, KCNJ11, TNFSF4, GSC2, RNPEP, POLR2D, PTGES3, TAF3, PIEZO1,
CFAP119, MN1, PGAP6, ARNT, ABHD6, WNT9A, MAN2A1, DUSP22, GALR3, TAPT1, ZNRF1, ARHGAP17, MAN1A2, PNRC1, UBXN2A, UPK3B, CALB1, CDCA5, GALNT15, GNA13, AGAP2, RTN4RL2, SMIM7, SPINT4, SAE1,
KIF15, UROS, PCNP, SLC46A1, P2RY2, ATP6V1H, OR13C8, SPSB2, CCNL1, ZCCHC2, GLP2R, NR4A3, C2orf80, FNDC11, TINAGL1, PIK3R5, MAD2L2, ING1, ZFAND4, MCM3AP, NLRP12, RNF214, PTRH1, HABP2, RASA3,
TMEM86A, TIMM44, ADH4, RAPGEF1, MYO1H, LRP6, TRAF4, BSND, WDR11, TRPV1, ANGEL1, EEF2KMT, PRDM2, SET, NTRK2, MUC6, CRYL1, ACSF3, PRR29, DIPK2A, PCLO, TRIM23, FOS, IDO2, OR9A2,
WASHC5, MRPS6, CFAP69, LRRTM4, SERINC4, UNC13B, GPX5, PSMG2, SAXO1, SH2B2, TSPO2, EIF4EBP1, KIAA0513, OSBPL8, PDE3B, TMC8, WBP11, TUB, CYB561, THUMPD2, C6orf120, DVL1, CARMIL1, RHOBTB1, PDE6A,
CD6, LOC728763, ITGB8, PFKM, CCNY, LDB2, MED13L, OR5J2, TIPRL, NLRP4, ATL2, GLI3, COQ8A, HHEX, POLD4, GOLT1B, EPC1, UPP1, PKD1L3, PCED1A, XPNPEP1, NOX4, SSBP3, P4HA1, METAP2,
TSGA10IP, NCBP1, FST, CFTR, SEC23IP, JMJD1C, GPRIN1, IL18, PPP2CA, GCDH, PRNP, LINGO1, CAPN13, MMP12, RAB6A, JAGN1, ZNF260, SCRN2, PSMG1, FAM171B, DCAF12, KCNJ8, FRS2, POLD3, ZNF449,
DDHD2, CFI, GADD45G, MRPL55, SUN5, BKGD, STRA8, TEX47, PACSIN3, NDFIP1, SEPTIN1, ST6GALNAC6, RBFOX2, PADI3, SLC36A2, ZNF148, MEAF6, SPTBN1, SH3RF3, GPAT2, CTR9, HMX2, CUL2, BICD2, TMEM132A,
ANTXR2, POMGNT1, SNX25, CAPRIN2, ZNF655, SP2, SSMEM1, UNKL, RARRES1, MRPL53, DLL4, SALL4, GALNT12, DEFB116, RUNDC3B, CIT, ZNF503, HLTF, MED14, HOXD3, NXPE2, RRH, VNN1, CKMT2, GATD1,
MAT1A, RALBP1, GPM6A, SULT2B1, TXNL4A, ARHGEF7, RAB8A, HDX, AGGF1, NDUFAF4, DDX50, PTGES3L, AP1S3

Low expression (279):
VCP, NDUFA7, CAPRIN1, ATP5PB, PCMTD1, SEPTIN4, DPH7, ENKD1, NANOS2, ANKS4B, PARN, ERI1, HEXB, HDAC3, LIG1, DYNC2H1, RPS6, MYG1, TMEM248, NOC3L, DISP1, PHF2, RPS6KA5, TRPC4AP, SARS1,
NGDN, MFAP5, SLC18A3, GSTO1, GTF2I, DYRK1A, TPP2, MRPS22, LEF1, KDM6A, TMEM184C, NTF4, EIF4A1, RPL18A, SLC25A17, GPI, CPSF3, SLC5A3, NAPB, NUP153, MEF2B, ACTL6B, TMA16, INTS1, ARHGDIA,
CABLES2, NIPAL4, LRP5, ADAMTS5, RPS4Y1, NSG1, ANO4, FHAD1, RFXANK, KIF26B, CFAP418, TMPO, DAAM2, DISP2, GPCPD1, RANBP10, BCKDHB, PSAPL1, LILRB4, STAC2, CFAP36, SF3A1, RBM14, ITPK1, FADS1,
ALS2, CKAP2, VIT, PEX14, ARHGEF12, KIF5B, ELF2, FRMD4A, MED8, ADCY10, PNPT1, FBXO44, ALG2, DGKQ, TCF15, CHST2, MAD1L1, GJB1, UQCRC2, PPCS, ZXDC, ADI1, PAX3, ADAMTS12, ABHD3,
ZSCAN26, UBL4A, COL1A2, AIMP2, XKR8, GLYAT, RPS28, AKAP8, SSPOP, WDSUB1, RPS18, GABARAP, NELFE, BCCIP, RHPN2, LANCL3, SRBD1, PSMD2, TATDN2, SLC35A1, G6PC1, SAR1B, RPS12, KCNJ13, MYOM2,
ATP8B2, RUSC1, BCAT2, IMP3, TMLHE, C11orf58, PRKCH, E2F1, GALNT1, FKBP2, UBE2C, TKT, COPS5, SPDL1, AGPAT2, CLDN14, RASGRP3, ACHE, BOP1, PREPL, MICU3, SAV1, IL4, MTSS2, EMP1,
TUBB4A, RCN2, PDIA6, ATRAID, CXCR4, GLYR1, PRKCSH, AP3B1, MDC1, GTF3C6, GLO1, LY6G6D, TSPAN3, BEGAIN, CDHR3, ACIN1, KBTBD3, UFL1, AMIGO1, MYO3B, VKORC1L1, METAP1D, P4HA2, RUFY4, BATF2,
AMPD3, IL17F, AK3, PAGR1, ASH1L, ARMC6, HOOK3, PKD2L2, JUN, H1-8, VDAC1, KIDINS220, MTOR, TSPAN7, SEMA5A, NFASC, AKAP7, NFU1, BNIPL, PPCDC, RBM34, DDX3X, DRAP1, SLC1A1, LAG3,
CXCL12, TMEM205, ZNF764, IFNE, ARHGAP44, PCDHB16, ZNF507, SNPH, TMEM14C, PRELID3B, TRMT5, SCAND1, ALG9, SRSF2, CXCL10, ZKSCAN8, DYNC1H1, RNF34, ASPM, POLR3E, GPR82, ZC2HC1A, USP54, IL6R, ODAD2,
SRGAP2, SEC24D, ABRAXAS2, MED28, PIBF1, TGFB3, MRPS5, MRM2, HS3ST1, ABHD14B, ERBB3, EMC9, HDLBP, ZNRF2, MAP7D1, MAPK1, IDO1, FBXO17, WDR33, SLC45A1, ANAPC2, TRAPPC2L, RIN2, DPP6, CAPZA1,
ALDH16A1, FANCE, FAM162A, FAM234A, ITGB2, SELENOT, CLTB, MSANTD4, TIMM22, RPSA, SDHA, MEPCE, SH2D1B, GSN, ABCD4, CLK2, ADCY5, DCAF10, C10orf90, CCDC85A, OR10A2, TIMM29, CLIC5, HMCES, RPL7L1,
TRAF5, SYPL1, UBE2N, LETMD1

Gene set: posteromedial visual area, layer 1
